Organism: Homo sapiens
Source: ChEA3, ARCHS4 co-expression library
Content: the 300 genes whose expression follows the factor's most closely across public RNA-seq samples

Co-expressed genes (300):
MTCO1P51, ALG12, TSSK1A, MTCO1P9, SLC22A17, ZCCHC24, RPL12P29, MTND2P8, PPP1R26P1, SLC25A38, TMEM94, LRRTM1, SMCR8, CDKN1B, MAS1LP2, TMEM115, MTCO1P54, ELOCP28, KCNH4, N4BP1, FNBP4, DENND6A, ZXDB, EIF4A2, LNPEP,
ETS1, RNF169, NLRC5, IGSF9B, PCGF3, ZNF831, HNRNPA3P7, H2AC21, SNX13, ATP11B, JADE2, PCNX1, PPP1R15B, CYTH1, P2RY10, JUNB, OLIG2, LRRC14, ZNF736, KAZALD1, TAF1D, DDX39B, ZNF646, PNRC1, SUN2,
L3MBTL2, MAML2, RPL35P6, KLF13, KDM2A, PDE4D, UHMK1, PPTC7, COX6A1, ARRDC2, MED13L, ARFIP2, SLFN5, ZNF76, TIGD5, ELK4, KHNYN, AFF4, NR3C1, RAB26, HIVEP2, GGA3, CABLES2, ZNF276, MSLNL,
DYRK1A, SOS1, ERAP1, TRIP12, ACAP1, TRAPPC10, TRAF3, TPT1, BCL2, IKZF1, MBNL1, DOCK10, COXFA4, DOCK2, PURB, FCMR, CYTIP, SERINC1, TMC5, CYLD, RHOT2, JAK1, MCL1, DYNLL1, JMJD8,
ESYT2, RABGGTB, ATM, CSRNP1, CHD2, BTG1, SP1, CCSER2, H2AC19, RNF225, MED13, AHNAK, PIP4P1, IL10RA, GVINP1, RBM15, GOLPH3, ATXN1L, CD28, ZNF529, NUFIP2, RHOH, CREBZF, SMCHD1, VN1R90P,
SMG1P3, RASA3, USP24, SRP14, NDUFS5, TIPARP, CCDC88C, NBPF10, NOP9, RPL4, MAP3K3, RBBP6, WBP1, WFIKKN1, FOSL2, HPS6, FBXL3, SMG1, ZNF446, MAP3K1, MEGF11, PIK3R1, PSMB5, H2AC20, TSPY22P,
HERC1, TPI1, MEF2D, CMTR1, ARFGEF2, FZR1, WDR82, DOCK11, KMT2D, STRN, RPRD2, BLTP2, SF3B1, DDX31, SRPRA, KIF13A, CIMAP1B, NOP53, KDM7A, RAPGEF1, MID1IP1, CLUHP3, SPATA13, IQGAP1, CRTC3,
BTG2, SF1, MDFIC, DENND11, CARD11, CEP120, RNF41, TCF7, INPP4B, CD247, SMARCA2, ZBTB1, ASPHD2, PPP1R16B, SNRPD2, PTPRC, NHLRC4, ELOB, P2RY8, YPEL2, CHPF2, UTRN, SQSTM1, HAGHL, ANXA6,
STK17A, SCAF8, ZNF540, ZBED1, SMG1P2, SRP9, EEIG1, ZFPM2, ARHGEF1, CEP85L, SUMO2, SPSB2, RAB35, KAT6A, DNASE1L2, PSMA4, VPS13D, NR1D2, CKS1B, MLLT6, ROMO1, WAC, NOTCH2, EHBP1L1, NAB1,
LRRC8C, TRBV21-1, TBC1D10A, CCNL1, S1PR1, NUTF2, POLR2G, UBTF, ANAPC11, GNA13, SCAF4, CD5, TIMM8B, ELF4, SNRK, ASCL5, RPTOR, ARHGEF18, DDX6, ITGA4, RIC1, IER5, TLK2, MYO1G, PIK3IP1,
SYNE3, WNK1, CD6, TAP2, DOCK8, COX7A2, CUL3, ERBIN, HIPK1, XRN1, UBE2S, HK2P1, JMJD1C, ISY1-RAB43, SNRPF, BIRC6, ZFP91, PIM3, VIPR2, TMC8, RBL2, CCDC69, CHMP7, QPRT, UBL5,
ZDBF2, TADA2B, SNRPD1, RASGRP1, TMEM258, DMXL1, STAT6, COX6B1, TRAF1, PGGT1BP1, STK10, ARHGAP45, MDK, TIMM13, MYPN, SSH2, FNBP1, COA3, H3-3A, RCSD1, MSN, RASSF5, NOP56, NDUFB8, TCP11L2

Transcription factor: ZXDA (zinc finger X-linked duplicated A)
